# gamma-aminobutyric acid import (GO:0051939)

Organism: Homo sapiens
Source: miEAA, GO Annotations indirect mature

microRNAs (66):
- hsa-miR-1910-3p
- hsa-miR-5190
- hsa-miR-151b
- hsa-miR-1538
- hsa-miR-3150b-3p
- hsa-miR-4510
- hsa-miR-23a-3p
- hsa-miR-665
- hsa-miR-4709-5p
- hsa-miR-4538
- hsa-miR-1249-5p
- hsa-miR-3612
- hsa-miR-375-3p
- hsa-miR-186-5p
- hsa-miR-96-5p
- hsa-miR-4689
- hsa-miR-765
- hsa-miR-6797-5p
- hsa-miR-6130
- hsa-miR-151a-5p
- hsa-let-7b-5p
- hsa-miR-4499
- hsa-miR-362-3p
- hsa-miR-6133
- hsa-miR-27b-5p
- hsa-miR-4779
- hsa-miR-4756-5p
- hsa-miR-105-5p
- hsa-miR-3941
- hsa-miR-5197-5p
- hsa-miR-6857-3p
- hsa-miR-7853-5p
- hsa-miR-3118
- hsa-miR-548e-5p
- hsa-miR-4453
- hsa-miR-134-5p
- hsa-miR-8485
- hsa-miR-548as-3p
- hsa-miR-421
- hsa-miR-329-3p
- hsa-miR-650
- hsa-miR-6511a-5p
- hsa-miR-4285
- hsa-miR-4789-3p
- hsa-miR-4276
- hsa-miR-1827
- hsa-miR-607
- hsa-miR-603
- hsa-miR-1321
- hsa-miR-423-5p
- hsa-miR-6858-5p
- hsa-miR-148b-3p
- hsa-miR-4739
- hsa-miR-6127
- hsa-miR-877-3p
- hsa-miR-4784
- hsa-miR-6079
- hsa-miR-151a-3p
- hsa-miR-943
- hsa-miR-5007-5p
- hsa-miR-6129
- hsa-miR-4745-3p
- hsa-miR-211-3p
- hsa-miR-3671
- hsa-miR-7845-5p
- hsa-miR-335-5p
